# UDP-N-acetylglucosamine biosynthetic process

Organism: Caenorhabditis elegans
Source: Gene Ontology annotations
Aspect: biological process
Evidence codes: IBA biological aspect of ancestor; IEA electronic annotation

The chemical reactions and pathways resulting in the formation of UDP-N-acetylglucosamine, a substance composed of N-acetylglucosamine, a common structural unit of oligosaccharides, in glycosidic linkage with uridine diphosphate.

Genes annotated directly (6):
- gfat-1 (glutamine--fructose-6-phosphate transaminase (isomerizing)): involved in, IBA; IEA
- gfat-2 (glutamine--fructose-6-phosphate transaminase (isomerizing)): involved in, IBA
- gna-1 (Glucosamine 6-phosphate N-acetyltransferase): involved in, IEA
- gna-2 (glucosamine-phosphate N-acetyltransferase): involved in, IEA
- pgm-3 (Phosphoacetylglucosamine mutase): involved in, IBA; IEA
- T03F6.3 (Glucosamine-6-phosphate deaminase): involved in, IEA

Shown not to apply (1):
- C36A4.4 (putative UDP-N-acetylglucosamine pyrophosphorylase): involved in, IBA

Identifier: GO:0006048
Synonyms: UDP-GlcNAc biosynthesis; UDP-GlcNAc biosynthetic process; UDP-N-acetylglucosamine anabolism; UDP-N-acetylglucosamine biosynthesis; UDP-N-acetylglucosamine formation; UDP-N-acetylglucosamine synthesis
Parent terms: is a UDP-N-acetylglucosamine metabolic process; is a nucleotide-sugar biosynthetic process; is a amino sugar biosynthetic process
